discoidal high-density lipoprotein particle
Homo sapiens, Gene Ontology annotations

A newly formed high-density lipoprotein particle; consists of a phospholipid bilayer surrounded by two or more APOA1 molecules. The discoidal HDL particle is formed when lipid-free or lipid-poor APOA1 acquires phospholipids and unesterified cholesterol from either cell membranes or triglyceride-rich lipoproteins (undergoing lipolysis by lipoprotein lipase).

Identifier: GO:0034365
Synonyms: discoidal HDL; nascent HDL; nascent high-density lipoprotein particle
Parent terms: is a high-density lipoprotein particle
Aspect: cellular component
Evidence codes: IDA direct assay; IEA electronic annotation; TAS traceable author statement

Genes annotated directly (2):
- APOE (apolipoprotein E): part of, TAS (produced by astrocyte) PMID:22383525
- APOM (apolipoprotein M): part of, IDA PMID:15793583; IEA
